mitochondrial nucleoid
Candida albicans SC5314, Gene Ontology annotations

The region of a mitochondrion to which the DNA is confined.

Identifier: GO:0042645
Parent terms: is a nucleoid; is a intracellular membraneless organelle; part of mitochondrial matrix
Child terms with annotated genes: mitochondrial chromosome (2)
Aspect: cellular component
Evidence codes: IBA biological aspect of ancestor; IDA direct assay

Genes annotated directly (4):
- EMF1: located in, IDA PMID:34764269
- ILV6 (acetolactate synthase regulatory subunit): is active in, IBA
- MGM101 (Mgm101p): is active in, IBA
- RIM1 (Rim1p): is active in, IBA

Further genes annotated to more specific terms (1):
HFL1
